# Proliferative chondrocyte, Articular Cartilage

Organism: Homo sapiens
Source: CellMarker 2.0
Tissue: Articular Cartilage
Condition: normal

Marker genes (36):
- GPATCH4 (G-patch domain containing 4 (gene/pseudogene)): experiment (PMID 30026257)
- C3orf52 (chromosome 3 open reading frame 52): experiment (PMID 30026257)
- CDV3 (CDV3 homolog): experiment (PMID 30026257)
- RYBP (RING1 and YY1 binding protein): experiment (PMID 30026257)
- NGF (nerve growth factor): experiment (PMID 30026257)
- EIF4EBP1 (eukaryotic translation initiation factor 4E binding protein 1): experiment (PMID 30026257)
- ERCC1 (ERCC excision repair 1, endonuclease non-catalytic subunit): experiment (PMID 30026257)
- MTHFD2 (methylenetetrahydrofolate dehydrogenase (NADP+ dependent) 2, methenyltetrahydrofolate cyclohydrolase): experiment (PMID 30026257)
- ST3GAL1 (ST3 beta-galactoside alpha-2,3-sialyltransferase 1): experiment (PMID 30026257)
- ASNS (asparagine synthetase (glutamine-hydrolyzing)): experiment (PMID 30026257)
- NOP16 (NOP16 nucleolar protein): experiment (PMID 30026257)
- TGFB1 (transforming growth factor beta 1): experiment (PMID 30026257)
- SLC4A7 (solute carrier family 4 member 7): experiment (PMID 30026257)
- GLIS3 (GLIS family zinc finger 3): experiment (PMID 30026257)
- METRNL (meteorin like, glial cell differentiation regulator): experiment (PMID 30026257)
- UPP1 (uridine phosphorylase 1): experiment (PMID 30026257)
- P3H2 (prolyl 3-hydroxylase 2): experiment (PMID 30026257)
- RFLNB (refilin B): reported as FAM101B; experiment (PMID 30026257)
- INHBA-AS1 (INHBA antisense RNA 1): experiment (PMID 30026257)
- CAVIN1 (caveolae associated protein 1): reported as PTRF; experiment (PMID 30026257)
- RPF2 (ribosome production factor 2 homolog): experiment (PMID 30026257)
- ATP13A3 (ATPase 13A3): experiment (PMID 30026257)
- GOT1 (glutamic-oxaloacetic transaminase 1): experiment (PMID 30026257)
- DDX21 (DExD-box helicase 21): experiment (PMID 30026257)
- PDCD11 (programmed cell death 11): experiment (PMID 30026257)
- SNX9 (sorting nexin 9): experiment (PMID 30026257)
- LRRC8C (leucine rich repeat containing 8 VRAC subunit C): experiment (PMID 30026257)
- PUM3 (pumilio RNA binding family member 3): reported as KIAA0020; experiment (PMID 30026257)
- ACTN1 (actinin alpha 1): experiment (PMID 30026257)
- TXNRD1 (thioredoxin reductase 1): experiment (PMID 30026257)
- B3GNT5 (UDP-GlcNAc:betaGal beta-1,3-N-acetylglucosaminyltransferase 5): experiment (PMID 30026257)
- KDM7A-DT (KDM7A divergent transcript): reported as JHDM1D-AS1; experiment (PMID 30026257)
- SMOX (spermine oxidase): experiment (PMID 30026257)
- BMP6 (bone morphogenetic protein 6): experiment (PMID 30026257)
- SLC7A1 (solute carrier family 7 member 1): experiment (PMID 30026257)
- NOTCH2 (notch receptor 2): experiment (PMID 30026257)

Papers: Single-cell RNA-seq analysis reveals the progression of human osteoarthritis. Annals of the rheumatic diseases 2019 (PMID 30026257)
